combined oxidative phosphorylation deficiency 5
Caenorhabditis elegans, Alliance of Genome Resources disease annotations

A combined oxidative phosphorylation deficiency characterized by severe hypotonia, lactic academia and congenital hyperammonemia that has material basis in homozygous or compound heterozygous mutation in the MRPS22 gene on chromosome 3q23.

Identifier: DOID:0111473
Synonyms: COXPD5; hypotonia with lactic acidemia and hyperammonemia
Parent terms: is a autosomal recessive disease; is a combined oxidative phosphorylation deficiency
Evidence codes: IEA electronic annotation

Associated genes (1):
- mrps-22 (Mitochondrial Ribosomal Protein, Small): implicated via orthology, IEA based on MRPS22 (Hsa)
